# Childhood Angiosarcoma

Organism: Homo sapiens
Source: Harmonizome dataset DisGeNET Gene-Disease Associations
Set type: disease
Association: gene-disease associations curated from genetic association studies
Measurement: genetic association by data aggregation from genome-wide association and other genetic association studies

Genes (96):
ADAM19, ADRB1, ADRB2, AKT1, ALK, ANXA6, BRAF, BRCA2, CAMTA1, CCN2, CD163, CD274, CD34, CDK6, CDKN2A, CDKN2C, CEP85L, CHGA, CIC, COPA, CTLA4, DCN, DICER1, DLC1, DRAP1,
E2F3, EFNA3, EFS, EMCN, ENG, EPO, ERRFI1, ETS1, EWSR1, FLT4, HIF1A, HRAS, HSP90AA1, KDR, KIT, KRAS, LAT, MAP2K7, MDM2, MFGE8, MITF, MTOR, MYC, NOS3, NUP160,
PDK1, PECAM1, PIK3CA, PIK3CB, PIK3CD, PIK3CG, PLCG1, PRDX2, PRKCI, PROX1, PRRX2, PTEN, PTPRB, RAF1, RET, ROS1, RPS6, S100A1, S100B, SERPINE1, SFRP2, SIRT1, SIRT7, SLC1A2, SLC29A1,
SLC3A2, SLC43A3, SLC7A5, SMAD2, SMUG1, SOX10, SYP, TFE3, TIE1, TNFAIP3, TNFRSF8, TP53, TYMS, TYR, UBASH3B, VEGFA, VWF, WNT1, WWTR1, XPC, YAP1

Link: https://www.disgenet.org/browser/0/1/0/C0279988
